GO Biological Process GeneRIF
Organism: Drosophila melanogaster
Source: FlyEnrichr
Each entry lists genes linked to the term through PubMed papers that mention both.

Pgant4, Tango1, garz, Dp1, exu, tral, msps (endoplasmic reticulum organization (GO:0007029))
Sirt4, fh, DJ-1alpha, Akh, Idh, MCU (energy homeostasis (GO:0097009))
if, NimC4, scb, JMJD6, mys, mTor, DNaseII, drpr (engulfment of apoptotic cell (GO:0043652))
sws, VGlut, spz3, Lac, wrapper, Nrx-IV, tutl, bdl (ensheathment of neurons (GO:0007272))
CG12744, Jarid2, Sox21a, GATAe, Tnks, fkh (enterocyte differentiation (GO:1903703))
Clk, cyc, Rh7, TrpA1 (entrainment of circadian clock (GO:0009649))
N, S, rho, boca, Egfr (epidermal growth factor receptor ligand maturation (GO:0038004))
Moe, Dg, Rac1, Myo61F, kst, rib, trol, crb (epithelial structure maintenance (GO:0010669))
NLaz, trpl, Acsl, mGluR (ergosterol biosynthetic process (GO:0006696))
nullo, Chc, grk, BicD, Egfr, Syx1A (establishment of Golgi localization (GO:0051683))
dsh, Wnt4, fj, shg, fz, pk (establishment of body hair or bristle planar orientation (GO:0048104))
Su(var)205, AGO1, AGO2, XNP, piwi (establishment of chromatin silencing (GO:0006343))
mid, Pkn, Hsp83, Sgt1, Lkb1, AMPKalpha, Rok (establishment of neuroblast polarity (GO:0045200))
Rap1, nmo, Lmx1a, cno, mira, pk, aPKC (establishment or maintenance of apical/basal cell polarity (GO:0035088))
Rap1, nmo, Lmx1a, cno, mira, pk, aPKC (establishment or maintenance of cytoskeleton polarity involved in gastrulation (GO:0003380))
Rap1, nmo, Lmx1a, cno, mira, pk, aPKC (establishment or maintenance of epithelial cell apical/basal polarity (GO:0045197))
Rap1, nmo, Lmx1a, cno, mira, pk, aPKC (establishment or maintenance of microtubule cytoskeleton polarity (GO:0030951))
Rap1, nmo, Lmx1a, cno, mira, pk, aPKC (establishment or maintenance of neuroblast polarity (GO:0045196))
Rap1, nmo, Lmx1a, cno, mira, pk, aPKC (establishment or maintenance of polarity of embryonic epithelium (GO:0016332))
Rap1, nmo, Lmx1a, cno, mira, pk, aPKC (establishment or maintenance of polarity of follicular epithelium (GO:0016334))
Rap1, nmo, Lmx1a, cno, mira, pk, aPKC (establishment or maintenance of polarity of larval imaginal disc epithelium (GO:0016336))
dnc, Atg16, hang, RhoGAP18B, PPO1, Crz (ethanol metabolic process (GO:0006067))
Tg, Egfr, dsb, mnd, serp, Itpr, Rab11, crb (extracellular transport (GO:0006858))
rst, dpp, wg, Sac1, pnt, ey, aop (eye development (GO:0001654))
192347, sdk, dpp, Itpr, cry, Actbeta (eye photoreceptor cell development (GO:0042462))
tup, Lim3, Mmp2, Mmp1, vvl (fasciculation of motor neuron axon (GO:0097156))
Sirt4, ds, nito, Ire1, AMPKalpha, spen, Xbp1, CrebA (fat body development (GO:0007503))
192347, 247291, 249885, Mfe2, Mtpalpha, Mtpbeta, Hnf4 (fatty acid beta-oxidation (GO:0006635))
Desat1, Gr64f, Sirt4, Ir25a, Gr64e, Akh, Obp69a, Ir76b (fatty acid biosynthetic process (GO:0006633))
Desat1, Gr64f, Sirt4, Ir25a, Gr64e, Akh, Obp69a, Ir76b (fatty acid catabolic process (GO:0009062))
Desat1, Gr64f, Sirt4, Ir25a, Gr64e, Akh, Obp69a, Ir76b (fatty acid metabolic process (GO:0006631))
192347, Mfe2, Mtpalpha, Cyp6u1, Cyp6g2, Mtpbeta (fatty acid oxidation (GO:0019395))
192347, Ucp4C, Wwox, Tg, jhamt, Nrx-IV, ninaE, 44227 (fatty acid transport (GO:0015908))
norpA, Trf2, eya, ken, Mip, fru (female courtship behavior (GO:0008050))
dpp, aub, Rac1, 39019, Gcn5, chb (female germ-line stem cell asymmetric division (GO:0048132))
Cul3, kel, nesd, Csk, cindr, flw, Mbs, Src64B (female germline ring canal formation (GO:0007301))
chinmo, Wnt6, piwi, Lmx1a, tra, aPKC (female gonad morphogenesis (GO:0061040))
Hmr, Mlh1, Lhr, Klp61F, Blm (female meiosis I (GO:0007144))
sunn, aurB, Incenp, mei-S332, SMC1, Sce, ord (female meiosis sister chromatid cohesion (GO:0007066))
Desat1, w, t, rk, Sxl, Atg2, ArfGAP1, g (female pigmentation (GO:0048095))
